# chlorotrianisene

Organism: Homo sapiens
Source: DSigDB
Evidence: approved drug, ChEMBL activity

Targets (3):
- ESR1 (estrogen receptor 1): Potency 1584.9 nM
- NPSR1 (neuropeptide S receptor 1): Potency 7943.3 nM
- RORC (RAR related orphan receptor C): Potency 18833.6 nM
